Term: alkaptonuria
Species: Homo sapiens
Database: DISEASES (Jensen lab), knowledge channel; confidence from 1 to 5
Description: An amino acid metabolic disorder that involves phenylalanine and tyrosine metabolism with the accumulation of homogentisic acid, a toxic tyrosine byproduct.
Identifier: DOID:9270
Synonyms: AKU; Alcaptonuria; Alcaptonurias; HGD-RELATED CONDITION; homogentisate 1,2-dioxygenase deficiency; Homogentisic Acid Oxidase Deficiency
Parent terms: is a amino acid metabolic disorder

Genes annotated directly (1):
- HGD (homogentisate 1,2-dioxygenase): confidence 5, MedlinePlus
